Organism: Mus musculus
Source: Mouse Genome Informatics, Mammalian Phenotype annotations of single-gene genotypes

Genes whose perturbation gives this phenotype (21):
- Adam15 (ADAM metallopeptidase domain 15): Adam15<tm1Bbl>/Adam15<tm1Bbl> PMID:12897135; Adam15<tm1Dgen>/Adam15<tm1Dgen> PMID:18381816
- Adam9 (ADAM metallopeptidase domain 9): Adam9<tm1Bbl>/Adam9<tm1Bbl> PMID:19273593
- Angptl4 (angiopoietin-like 4): Angptl4<tm1Vlcg>/Angptl4<tm1Vlcg> PMID:21832056
- Bcl2 (B cell leukemia/lymphoma 2): Bcl2<tm1Sjk>/Bcl2<tm1Sjk> PMID:15708569
- Bmper (BMP-binding endothelial regulator): Bmper<tm1Cpat>/Bmper<+> PMID:21737784
- Cd82 (CD82 antigen): Cd82<tm1.1Xaz>/Cd82<tm1.1Xaz> PMID:25149363
- Dll4 (delta like canonical Notch ligand 4): Dll4<tm1Nwg>/Dll4<+> PMID:21498671
- F3 (coagulation factor III, tissue factor): F3<tm1.1Dwr>/F3<tm1.1Dwr> PMID:17363687
- Itgb3 (integrin beta 3): Itgb3<tm1Hyn>/Itgb3<tm1Hyn> PMID:11786903
- Lif (leukemia inhibitory factor): Lif<tm1Stw>/Lif<tm1Stw> PMID:18521186
- Mmp2 (matrix metallopeptidase 2): Mmp2<tm1Ito>/Mmp2<tm1Ito> PMID:12368215
- Mmp7 (matrix metallopeptidase 7): Mmp7<tm1Lmm>/Mmp7<tm1Lmm> PMID:12506066
- Mmp9 (matrix metallopeptidase 9): Mmp9<tm1Tvu>/Mmp9<tm1Tvu> PMID:12368215
- Nos2 (nitric oxide synthase 2, inducible): Nos2<tm1Mrl>/Nos2<tm1Mrl> PMID:11254671
- Nos3 (nitric oxide synthase 3, endothelial cell): Nos3<tm1Plh>/Nos3<tm1Plh> PMID:11920687; Nos3<tm1Plh>/Nos3<tm1Plh> PMID:11133872
- Nostrin (nitric oxide synthase trafficker): Nostrin<tm1.1Oess>/Nostrin<tm1.1Oess> PMID:22751148
- Nrarp (Notch-regulated ankyrin repeat protein): Nrarp<tm1Vlcg>/Nrarp<tm1Vlcg> PMID:21498671
- Nrp1 (neuropilin 1): Nrp1<tm1.1Izac>/Nrp1<tm1.1Izac> PMID:24401374
- Optc (opticin): Optc<tm1.1Pnb>/Optc<tm1.1Pnb> PMID:22159013
- Ptgs2 (prostaglandin-endoperoxide synthase 2): Ptgs2<tm1Unc>/Ptgs2<tm1Unc> PMID:16688111
- Vstm4 (V-set and transmembrane domain containing 4): Vstm4<em1Gypk>/Vstm4<em1Gypk> PMID:31698979

Phenotype: abnormal induced retina neovascularization
any anomaly in the response to conditions which induce the pathological growth of vessels into the retina
Identifier: MP:0009660
Synonyms: abnormal induced retinal neovascularization
Parent terms: is a retina neovascularization
